# serotonergic abdominal giant (male) neuron

Organism: Drosophila melanogaster
Source: Alliance of Genome Resources curated wild-type expression

Male-specific, serotonergic neuron that is located in the posterior region of the abdominal ganglion. It expresses the male isoform of fruitless. There are eight of these neurons per organism in a dorsal cluster and they have relatively large cell bodies. They fasciculate with the abdominal nerve trunk and innervate the male reproductive organs. Members of this group innervate the testicular ducts, seminal vesicles, accessory glands and/or an anterior part of the ejaculatory duct.

Genes expressed here (2):
- Abd-B (Abdominal B): (adult stage, immunohistochemistry) PMID:23981656
- Ilp7 (Insulin-like peptide 7): (adult stage, in situ reporter) PMID:23981656; (adult stage, immunohistochemistry) PMID:23981656

Identifier: FBbt:00110663
Synonyms: s-Abg neuron; SAbg; SAbg neuron; serotonergic-abdominal giant neuron
Parent terms: is a fruitless expressing neuron; is a male-specific neuron; is a adult serotonergic neuron; is a adult posterior abdominal ganglion neuron
Child terms with annotated genes: adult dorsal posterior Ilp7 (male) neuron (2)
